Gene list: Infection By Leishmania Braziliensis
Species: Homo sapiens
Database: Harmonizome dataset DisGeNET Gene-Disease Associations
Link: https://www.disgenet.org/browser/0/1/0/C0023288
Set type: disease
Association: gene-disease associations curated from genetic association studies
Measurement: genetic association by data aggregation from genome-wide association and other genetic association studies

Genes (22):
- AIM2 (absent in melanoma 2)
- ANXA1 (annexin A1)
- CCL2 (C-C motif chemokine ligand 2)
- CXCL10 (C-X-C motif chemokine ligand 10)
- FLI1 (Fli-1 proto-oncogene, ETS transcription factor)
- G6PD (glucose-6-phosphate dehydrogenase)
- GZMA (granzyme A)
- IFNG (interferon gamma)
- IL10 (interleukin 10)
- IL17A (interleukin 17A)
- IL17D (interleukin 17D)
- IL27 (interleukin 27)
- IL32 (interleukin 32)
- IL4 (interleukin 4)
- IL6 (interleukin 6)
- LMLN (leishmanolysin like peptidase)
- MMP1 (matrix metallopeptidase 1)
- MYDGF (myeloid derived growth factor)
- NLRP3 (NLR family pyrin domain containing 3)
- PRDX2 (peroxiredoxin 2)
- SLA (Src like adaptor)
- TNF (tumor necrosis factor)
